MP_ABNORMAL_URETER_MORPHOLOGY
Mus musculus, MSigDB 2026.2.Mm, Mammalian Phenotype Ontology

any structural anomaly of the tube that conducts the urine from the renal pelvis to the bladder

Exact source: MP:0000534

Members (86):
- Fmn1 (formin 1)
- Lifr (LIF receptor alpha)
- Greb1l (growth regulation by estrogen in breast cancer-like)
- Slc25a20 (solute carrier family 25 (mitochondrial carnitine/acylcarnitine translocase), member 20)
- Itga8 (integrin alpha 8)
- Lama5 (laminin, alpha 5)
- Lrp4 (low density lipoprotein receptor-related protein 4)
- Spry1 (sprouty RTK signaling antagonist 1)
- Gdnf (glial cell line derived neurotrophic factor)
- Lamc1 (laminin, gamma 1)
- Gata2 (GATA binding protein 2)
- Clmp (CXADR-like membrane protein)
- Bmp7 (bone morphogenetic protein 7)
- Lhx1 (LIM homeobox protein 1)
- Smg9 (SMG9 nonsense mediated mRNA decay factor)
- Traf6 (TNF receptor-associated factor 6)
- Morc2a (microrchidia 2A)
- Adamts3 (ADAM metallopeptidase with thrombospondin type 1 motif 3)
- Scarb2 (scavenger receptor class B, member 2)
- Dlg5 (discs large MAGUK scaffold protein 5)
- 1700067K01Rik (RIKEN cDNA 1700067K01 gene)
- Upk2 (uroplakin 2)
- Dis3l2 (DIS3 like 3'-5' exoribonuclease 2)
- Cir1
- Cntrl (centriolin)
- Robo2 (roundabout guidance receptor 2)
- Foxd1 (forkhead box D1)
- Smpd4 (sphingomyelin phosphodiesterase 4)
- Slc3a1 (solute carrier family 3, member 1)
- Gdf11 (growth differentiation factor 11)
- Ctnnbip1 (catenin beta interacting protein 1)
- Dact1 (dishevelled-binding antagonist of beta-catenin 1)
- Slc41a3 (solute carrier family 41, member 3)
- Rpgrip1l (Rpgrip1-like)
- Agtr2 (angiotensin II receptor, type 2)
- Tshz3 (teashirt zinc finger family member 3)
- Pax2 (paired box 2)
- Bmp4 (bone morphogenetic protein 4)
- Npnt (nephronectin)
- Chtop (chromatin target of PRMT1)
- Cyfip2 (cytoplasmic FMR1 interacting protein 2)
- Plxnb2 (plexin B2)
- Grem1 (gremlin 1, DAN family BMP antagonist)
- Lzts2 (leucine zipper, putative tumor suppressor 2)
- Rala (Ras like proto-oncogene A)
- Tcf7l2 (transcription factor 7 like 2, T cell specific, HMG box)
- Sh3pxd2a (SH3 and PX domains 2A)
- Dym (dymeclin)
- Gfra1 (glial cell line derived neurotrophic factor family receptor alpha 1)
- Adamts1 (ADAM metallopeptidase with thrombospondin type 1 motif 1)
- Slit2 (slit guidance ligand 2)
- Anp32b (acidic nuclear phosphoprotein 32 family member B)
- Mybphl (myosin binding protein H-like)
- Vamp5 (vesicle-associated membrane protein 5)
- Bmp5 (bone morphogenetic protein 5)
- Tbx18 (T-box18)
- Tfcp2l1 (transcription factor CP2-like 1)
- Aqp2 (aquaporin 2)
- Unk (unkempt family zinc finger)
- Myo9a (myosin IXa)
- Dlg1 (discs large MAGUK scaffold protein 1)
- Foxd2 (forkhead box D2)
- Adamts18 (ADAM metallopeptidase with thrombospondin type 1 motif 18)
- Rps9 (ribosomal protein S9)
- Chst11 (carbohydrate sulfotransferase 11)
- B9d2 (B9 protein domain 2)
- Nfia (nuclear factor I/A)
- Foxc1 (forkhead box C1)
- Ilk (integrin linked kinase)
- Npat (nuclear protein in the AT region)
- Axin1 (axin 1)
- Ret (ret proto-oncogene)
- Sall1 (spalt like transcription factor 1)
- Gas2l2 (growth arrest-specific 2 like 2)
- Emx2 (empty spiracles homeobox 2)
- Pdgfra (platelet derived growth factor receptor, alpha polypeptide)
- Eya1 (EYA transcriptional coactivator and phosphatase 1)
- Robo1 (roundabout guidance receptor 1)
- Fstl1 (follistatin-like 1)
- Zng1 (Zn regulated GTPase metalloprotein activator 1)
- Mocos (molybdenum cofactor sulfurase)
- 4933434E20Rik
- Six1 (sine oculis-related homeobox 1)
- Megf8 (multiple EGF-like-domains 8)
- Cldn4 (claudin 4)
- Zmym2 (zinc finger, MYM-type 2)
